Set: G76163CP
Species: Homo sapiens
Database: Enrichr library GlyGen Glycosylated Proteins 2022
Set type: proteins carrying a glycan
Resource: https://www.glygen.org/

Genes (9):
F9 GYPA MUC1 MUC2 MUC4 MUC5AC MUC5B MUC7 PIGR
